Russell-Silver syndrome
Homo sapiens, Enrichr library Rare Diseases GeneRIF ARCHS4 Predictions

Set type: genes associated with a disease
Resource: https://www.ncbi.nlm.nih.gov/gene/about-generif

Genes (200):
ABL1, ACIN1, ADAMTS7, ADGRL2, AFDN, AFF4, AJUBA, AKT1, ANKRD52, AP3D1, ARFGAP1, ARHGAP35, ARHGEF11, ATRN, ATXN2L, B4GALNT4, BAG6, BAZ2A, BCAM, BCAR1, BLTP2, CABIN1, CACNA1H, CAD, CARM1,
CBX2, CCDC183, CD276, CDC42BPB, CEMIP2, CHD4, CHPF, CIC, CNOT1, CNOT12, COL18A1, COL27A1, COL4A5, CTNNA1, CTNND1, CUL7, DAG1, DDB1, DDX17, DDX42, DHCR7, DIDO1, DLG5, DUSP9, DVL3,
DYNC1H1, EEF2, EIF4G1, EP300, EP400, EPHB4, ERF, EXOC7, FAM168B, FARP1, FBXL19, FGFR4, FKBP10, FOXP4, FRAS1, FUBP3, GANAB, GBF1, GCN1, GPC3, GPR107, GTF2I, GTF3C1, HCFC1, HDLBP,
HIRA, HNRNPUL1, HS6ST1, HTT, HUWE1, HYOU1, IGF2BP1, IGF2BP2, IGFBP2, IGSF3, ILF3, INPPL1, INTS1, IRS1, ISM2, KDM3B, KDM5C, KHSRP, LAMA5, LAMB1, LAMB2, LAMC1, LARP1, LLGL1, LRP5,
LSM14B, LSS, MAML1, MBNL3, MCM3AP, MEGF8, MGRN1, MMP15, MOGS, MTCL2, MTMR3, MTOR, MYH10, NACC1, NCKAP5L, NDST1, NEO1, NFE2L1, NID1, NOMO1, NOP9, NOTCH2, NSD2, NT5DC2, NUMA1,
OBSL1, PANK3, PBX2, PHRF1, PLCG1, PLEKHA8, PLXNA1, PLXNB1, PLXNB2, POFUT2, POLR2A, POM121, PRPF8, PRR12, PRRC2A, PRRC2B, PTK7, PTPRF, PTPRK, PTPRS, RAD23B, RCOR2, RP11-958N24.1, RRBP1, SCAP,
SCRIB, SEC16A, SELENON, SEMA4G, SERPINH1, SIN3B, SKI, SLC12A4, SLC39A7, SLC4A2, SLC6A8, SMARCD1, SMG5, SMO, SNRNP200, SNX33, SPINDOC, SRCAP, SREBF2, SRRM2, STRN4, SUPT6H, TAOK2, TCF20, TEAD2,
TEAD3, TENM3, TET3, TM9SF4, TMEM63B, TMEM94, TNRC18, TRIM28, TRIO, TRIP12, TRRAP, TTYH3, UBA1, UBFD1, UBR4, UGGT1, UPF1, USP32, VAV2, WDFY3, YAP1, ZBTB12, ZC3H7B, ZMYM3, ZNF609
